regulation of mononuclear cell proliferation
Rattus norvegicus, Gene Ontology annotations

Any process that modulates the frequency, rate or extent of mononuclear cell proliferation.

Identifier: GO:0032944
Parent terms: is a regulation of leukocyte proliferation
Regulates: regulates mononuclear cell proliferation
Child terms with annotated genes: negative regulation of mononuclear cell proliferation (98); positive regulation of mononuclear cell proliferation (156); regulation of lymphocyte proliferation (256)
Aspect: biological process
Evidence codes: IMP mutant phenotype

Genes annotated directly (1):
- Csf1r (colony stimulating factor 1 receptor): involved in, IMP PMID:30249809

Further genes annotated to more specific terms (258):
Ada, Adk, Ager, Ahr, Aif1, Anxa1, Arg1, Arg2, Atad5, Atm, Bcl2, Bcl6, Blm, Bmi1, Bmp4, Btk, Btla, Btn2a2, Btnl2, Card11, Carmil2, Casp3, Cblb, Ccdc88b, Ccl19,
Ccl5, Ccr2, Cd1d1, Cd209d, Cd22, Cd24, Cd274, Cd276, Cd28, Cd300a, Cd320, Cd38, Cd3e, Cd4, Cd40, Cd40lg, Cd44, Cd46, Cd55, Cd59b, Cd6, Cd74, Cd80, Cd81, Cd86,
Cdkn1a, Cdkn2a, Ceacam1, Cebpb, Chrnb2, Clcf1, Clec4g, Coro1a, Crp, Crtam, Csf1, Ctla4, Ctnnb1, Dhps, Dlg1, Dlg5, Dnaja3, Ebi3, Efnb1, Ephb2, Epo, Erbb2, Fadd, Fcgr2b, Fcgr3a,
Fgf10, Flt3lg, Foxj1, Foxp3, Gal, Glmn, Gnrh1, Gpam, Gpnmb, Gpr183, Havcr2, Hes1, Hmgb1, Icoslg, Ido1, Ifng, Igf1, Igf2, Igfbp2, Ihh, Ikzf3, Il10, Il12a, Il12b, Il12rb1,
Il12rb2, Il13, Il13ra1, Il15, Il18, Il1a, Il1b, Il2, Il20rb, Il21, Il23a, Il23r, Il27, Il2ra, Il4, Il4i1, Il5, Il6, Il6st, Il7, Inpp5d, Irf1, Irgm, Irs2, Itch,
Itgal, Jak2, Jak3, Kng2, Laptm5, Lep, Lgals3, Lgals5, Lgals9, Lilrb4, Lmo1, Lmo3, Lrrc32, Lst1, Lyn, Mad1l1, Mapk8ip1, Marchf7, Mef2c, Mif, Mir181c, Mir185, Mir21, Mir30b, Mnda,
Mpl, Myd88, Mzb1, Nck1, Nck2, Nckap1l, Ndfip1, Nfatc2, Nr5a2, Pawr, Pdcd1lg2, Pde5a, Peli1, Pkn1, Pla2g2a, Pla2g2d, Pla2g2f, Pla2g5, Pnp, Ppp3ca, Prdm1, Prkar1a, Prkcq, Prlr, Prnp,
Ptpn11, Ptpn22, Ptpn6, Ptprc, Pycard, Rac2, Rasal3, Rc3h1, Ripk2, Ripk3, Ripor2, RT1-A2, RT1-Ba, RT1-Bb, RT1-CE16, RT1-Db1, RT1-DMb, RT1-Ha, RT1-M3-1, Sash3, Scgb1a1, Scrib, Sdc4, Selenok, Sftpd,
Sh3rf1, Shh, Siglecg, Slamf1, Slc39a10, Slc4a1, Slc4a2, Slc7a1, Sos1, Sos2, Sox11, Spn, Spta1, St6gal1, Stat5a, Stat5b, Syk, Tac1, Tacr1, Tarm1, Tcf3, Tfrc, Tgfb1, Tgfbr2, Ticam1,
Tirap, Tlr4, Tlr9, Tmem131l, Tnfrsf13b, Tnfrsf13c, Tnfrsf14, Tnfrsf1b, Tnfrsf21, Tnfrsf4, Tnfsf13, Tnfsf13b, Tnfsf18, Tnfsf4, Tnfsf9, Traf6, Twsg1, Tyk2, Tyrobp, Vav3, Vcam1, Vsig4, Vsir, Vtcn1, Wnt3a,
Xcl1, Zap70, Zbtb7b, Zc3h12d, Zfp335, Znhit1, Zp3, Zp4
